# M.d

Organism: Caenorhabditis elegans
Source: WormBase anatomy annotations

post-embryonic cell of pedigree M.d

Genes expressed here (5):
- fozi-1 (Formin-homology and zinc finger domains protein 1): WBPaper00028855
- hlh-8 (Twist-related protein): WBPaper00003174
- inx-3 (Innexin-3): WBPaper00005835
- let-60 (Ras protein let-60): WBPaper00003049
- mls-2 (Homeobox protein mls-2): WBPaper00026712

Identifier: WBbt:0007160
Parent terms: is a post-embryonic cell
